Supernumerary maxillary incisor
Homo sapiens, Human Phenotype Ontology gene annotations

The presence of a supernumerary, i.e., extra, maxillary incisor, either the primary maxillary incisor or the permanent maxillary incisor.

Identifier: HP:0006332
Synonyms: Extra upper front tooth
Parent terms: is a Abnormal number of incisors; is a Supernumerary tooth

Genes with this phenotype in their diseases (6):
- IRF6 (interferon regulatory factor 6): Isolated cleft lip (ORPHA:199302, occasional)
- MSX1 (msh homeobox 1): Isolated cleft lip (ORPHA:199302, occasional)
- NECTIN1 (nectin cell adhesion molecule 1): Isolated cleft lip (ORPHA:199302, occasional)
- NHS (NHS actin remodeling regulator): Nance-Horan syndrome (OMIM:302350)
- TAF11 (TATA-box binding protein associated factor 11): Isolated cleft lip (ORPHA:199302, occasional)
- TP63 (tumor protein p63): Isolated cleft lip (ORPHA:199302, occasional)
